Curated Gene Ontology annotations of one organism
Evidence codes: IDA direct assay; IMP mutant phenotype

intramolecular lyase activity (molecular function, GO:0016872)
- cyc1 (Terpentedienyl-diphosphate synthase): enables, IDA PMID:12138123

terpentetriene synthase activity (molecular function, GO:0052679)
- cyc2 (Terpentetriene synthase): enables, IDA PMID:12138123

antibiotic biosynthetic process (biological process, GO:0017000)
- cyc1: involved in, IDA PMID:12138123; involved in, IMP PMID:11567009
- cyc2: involved in, IDA PMID:12138123; involved in, IMP PMID:11567009

Organism: Kitasatospora griseola
